# Periarteritis nodosa

Organism: Homo sapiens
Source: Enrichr library Rare Diseases GeneRIF ARCHS4 Predictions
Set type: genes associated with a disease
Resource: https://www.ncbi.nlm.nih.gov/gene/about-generif

Genes (200):
LILRA5, LILRB3, VASP, PTAFR, PLCB2, NCF2, MAN2B1, RPS6KA1, ADGRE5, TNFRSF10C, CEBPB, FGR, LYN, APOBR, CFP, ICAM1, AMPD3, SIGLEC14, EHBP1L1, ITGAM, EMILIN2, FCGR2C, CD68, FPR1, SIRPB1,
DHX58, SUN2, PIK3R5, FMNL1, TOM1, LILRA1, GRN, RASGRP4, HRH2, ARHGAP30, MPEG1, CHST15, CCDC88B, ADGRE2, DENND3, ABTB1, AOAH, LILRA6, TNFAIP2, TYMP, LRRC25, PARP10, ARHGAP27, CD53, MOB3A,
AP5B1, PSAP, NCF1B, NADK, GLT1D1, CSF2RB, CLEC7A, ARAP1, ZDHHC18, P2RY13, OGFR, GMIP, HLA-B, LITAF, OSCAR, ELF4, NBEAL2, TCIRG1, CD4, SIGLEC1, VAV1, NFKB2, HCK, HELZ2, SLC11A1,
NPL, RASSF5, MYD88, CCR1, HK3, TFEB, NCF1, LILRB2, ADA2, CEACAM3, CYTH4, CORO1A, LGALS9, PLEKHO2, NCF1C, GPSM3, ARRB2, IFNGR2, ZNF710, TLR8, HLA-C, PLBD1, STAT6, FPR2, TBXAS1,
MYO1F, AQP9, RNF19B, TLR2, HLA-A, AC018755.18, ATG16L2, TAP1, SQOR, PILRA, PTPN6, LILRB1, DOK3, APBB1IP, EFHD2, THEMIS2, MYO9B, TNIP1, BCL6, SIRPA, STX11, TMEM127, FCGRT, HCLS1, VSIR,
PRKCD, LILRA2, TYK2, PFKFB3, PPP1R18, LSP1, ACSL1, SBNO2, SMAP2, SIGLEC5, LCP1, MGAT1, ALOX5, AKNA, PTPRE, IL10RA, STK40, ADAM8, WAS, SLC43A2, EHD1, CTDSP1, LCP2, ITM2B, HLA-E,
DPEP2, ELL, MYO1G, SIRPB2, GNAI2, WIPF1, ARHGAP4, CYBA, NINJ1, NOD2, MAPKAPK2, IRF5, IL17RA, ADGRG3, C5AR1, ARHGAP45, RXRA, STXBP2, CYTH1, NCF4, DYSF, ITGAX, EVI2B, SECTM1, TNFRSF14,
OGFRL1, FCGR3A, GRK2, RIN3, SIPA1, IL6R, CTSS, MX2, SLC15A3, TLR4, SPI1, LRP10, CYBB, NFAM1, ZC3H12A, RHOG, SIGLEC9, TNFRSF1B, UNC93B1, GBP2, BCL3, LAPTM5, TYROBP, IRF1, CD300LB
